# abnormal stomach fundus morphology

Organism: Mus musculus
Source: Mouse Genome Informatics, Mammalian Phenotype annotations of single-gene genotypes

any structural anomaly of the region of the stomach that lies above the cardiac notch that functions to store undigested food and to collect stomach gases produced by chemical digestion

Genes whose perturbation gives this phenotype (1):
- Sst (somatostatin): Sst<tm1Ute>/Sst<tm1Ute> PMID:15735748

Further genes annotated to more specific terms (1):
Prkg1

Identifier: MP:0010778
Synonyms: abnormal gastric fundus morphology; abnormal stomach greater cul-de-sac morphology
Parent terms: is a abnormal stomach morphology
Child terms with annotated genes: stomach fundus hypertrophy (1)
